Organism: Homo sapiens
Source: Enrichr library UK Biobank GWAS v1
Set type: genes mapped to variants associated with a trait
Resource: https://www.ukbiobank.ac.uk/tag/gwas/

Genes (1028):
ABCA6, ABCB7, ABHD12, ABHD15, ACAN, ACSS2, ADAM12, ADAMTS10, ADAMTS17, ADAMTS19, ADAMTS20, ADAMTS3, ADAMTS8, ADAMTSL3, ADCY3, ADCY5, ADGRG6, ADRB1, AFAP1, AFF3, AGBL2, AGO2, AGRN, AGTR1, AHCY,
AHDC1, AIG1, AK3, AK5, AKAP11, AKAP13, AKR1C1, AKR1C2, AKT3, AMIGO2, AMPD3, ANAPC4, ANAPC5, ANGPT2, ANKH, ANKRD36C, ANKRD50, ANKRD55, ANO1, ANP32B, ANTXR1, ANXA5, AOC1, AOPEP, AP3B1,
AP3D1, APC, APOOL, ARFGAP3, ARHGAP27, ARHGEF40, ARID3B, ARIH1, ARMCX3, ARRDC2, ASPSCR1, ASXL1, ASXL2, ATAD2B, ATAD5, ATF7, ATG7, ATP23, ATP2B1, ATP9A, ATRX, AUNIP, AURKB, AXIN2, B4GALNT3,
BAG3, BAMBI, BANP, BBS9, BCKDHB, BCL11A, BCL2L11, BCL2L2, BCL6, BEX1, BICD2, BIRC6, BMP2, BMP4, BMP5, BMP6, BMP7, BMP8A, BMPR2, BNC2, BOD1, BOK, BOP1, BPGM, BPI,
BPIFA2, BPNT2, BRD3, BRWD3, C10orf71, C11orf58, C16orf95, C17orf67, C2CD4A, C4B, CA8, CAB39L, CABLES1, CACFD1, CACUL1, CALCR, CALCRL, CAMKMT, CAPZB, CASP9, CATSPER3, CC2D1B, CCDC17, CCDC171, CCDC18,
CCDC3, CCDC62, CCDC91, CCN3, CCND2, CCND3, CD2AP, CDC16, CDC20B, CDC42BPA, CDC42EP3, CDK2AP1, CDK6, CDKN1B, CDKN2B, CDON, CDX4, CENPW, CEP120, CEP192, CFAP299, CFAP418, CGA, CHCHD7, CHD1L,
CHD8, CHIC1, CHRDL2, CHRNB1, CHSY1, CHURC1-FNTB, CIAO3, CIMIP6, CITED2, CKAP4, CLASP2, CLCNKA, CLDN20, CLEC3A, CLOCK, CLXN, CLYBL, CMIP, CMTM4, CNGB3, CNOT4, COL11A1, COL11A2, COL15A1, COL1A2,
COL22A1, COL4A5, COL4A6, COL5A2, COL6A2, COL9A2, COP1, COX5B, COX6A1, COX7A1, CPE, CPED1, CPN2, CPOX, CPZ, CREB3L2, CREB5, CRHR1, CRIM1, CRIP1, CRISPLD1, CSE1L, CSF1, CSGALNACT1, CSHL1,
CSPG5, CSTF2T, CTDSP2, CTNNB1, CTNND1, CTSS, CTTNBP2, CUL3, CXCR3, CXorf66, CXXC4, CXXC5, CYBRD1, CYFIP2, CYLC1, CYP19A1, CYP26A1, CYP3A7, CYP51A1, CYS1, CYSLTR1, DAAM1, DAB2, DACH2, DBNL,
DCC, DCST1, DCUN1D4, DDAH1, DDR1, DDR2, DDX19A, DDX25, DDX4, DDX6, DEFB115, DEFB136, DELEC1, DENND2A, DENND4A, DICER1, DIDO1, DIO2, DIP2B, DIPK1B, DIPK2B, DIRC3, DIS3L2, DKK1, DLC1,
DLEU7, DLG5, DLGAP4, DLK1, DLX6, DMAC2, DMP1, DMRTA2, DNAAF9, DNAH12, DNAJB4, DNAJC27, DNM3, DNMT1, DOCK3, DOCK5, DOK7, DOT1L, DRAM1, DRC3, DSE, DYM, DYNC1I1, E2F1, E2F7,
EBF3, ECE1, ECRG4, EEF1AKMT1, EFEMP1, EGLN1, EHHADH, EIF2AK3, EIF3M, ELAVL2, ELF2, ELL, ELMO1, EMID1, EMILIN3, EML4, ENPP2, EP400P1, EPB41L2, ERC1, ERG, ERI1, ERO1A, ESR1, ETV6,
EVI5, EXD1, EXOG, EXOSC10, EXTL3, EYA2, EYA4, EZH2, F2, FAAP20, FADS1, FAF1, FAM171B, FAM20A, FAM53C, FASLG, FBLIM1, FBLN2, FBLN7, FBN1, FBN2, FBXL9P, FBXO4, FBXW11, FBXW4,
FBXW8, FEZ2, FGF16, FGF18, FHL2, FHL3, FIP1L1, FLNB, FNBP4, FNDC3B, FNDC9, FNIP1, FOXD1, FOXD3, FOXL1, FOXN3, FOXO3, FOXP1, FOXS1, FRK, FRS2, FRYL, FRZB, FST, FSTL3,
FUBP1, FUBP3, GALR3, GAREM1, GASK1A, GCKR, GDF10, GDF5, GET1, GHR, GHRHR, GHSR, GIGYF2, GIP, GJC1, GLCCI1, GLI2, GLIS1, GLIS2, GLIS3, GMDS, GNA12, GNAS, GNAT1, GPC3,
GPC5, GPC6, GPD1, GPR19, GPR75, GRB10, GRB14, GREB1L, GRK5, GSDMC, GTF3A, GTSF1L, GUCY2F, GYPA, GZMK, H1-10, H2AJ, H2BC6, H6PD, HABP4, HAO1, HAS1, HAS3, HCAR1, HCAR2,
HDAC9, HDGFL1, HDX, HEMK1, HEMK2, HEPH, HERC1, HES1, HEY2, HGFAC, HHIP, HINT1, HLA-B, HLA-DMA, HLA-DQA1, HLA-DRA, HLA-G, HLCS, HMCES, HMGA1, HMGA2, HMGN3, HMGXB4, HORMAD2, HOXA9,
HOXD12, HPS3, HTR1D, HTR2A, ID4, IDUA, IGF1R, IGF2, IGF2BP1, IGF2BP2, IGF2BP3, IGFBP3, IGFBP4, IHH, IK, IL17RC, ILF3, INS-IGF2, INSIG2, INSM1, INSR, IP6K2, IPPK, IRF2BP2, IRS1,
ITM2A, ITPK1, ITPR3, ITSN2, JADE1, JADE2, JARID2, JAZF1, JCAD, KANSL1, KANSL3, KBTBD2, KCNE4, KCNJ12, KCNJ16, KCNJ2, KCNQ1, KCNRG, KCTD5, KDM2A, KDM4B, KIAA1614, KIF1A, KLF11, KLF12,
KLHL29, KLRG1, KMT5A, KY, L3MBTL3, LAMA2, LAMC1, LCORL, LEF1, LEKR1, LHX3, LILRB5, LIN28A, LIN28B, LINC01556, LINC02871, LINC02872, LINC02912, LIPG, LMAN2, LMO1, LONRF1, LOX, LOXL2, LPAR1,
LPAR6, LPP, LRATD2, LRCH1, LRP5, LRRC43, LRTM1, LSM14A, LTBP1, LUZP1, LY86, LYPLAL1, LYRM1, LYZL1, MAB21L1, MAD1L1, MAFB, MAGEE1, MAGI1, MAP3K1, MAP3K7CL, MAP4, MAPK10, MAPKAP1, MARK3,
MAT2A, MAX, MBNL1, MBTD1, MC3R, MCMBP, MCTP2, MECOM, MED13L, MEF2C, MEI1, MEIOC, MEX3B, MFAP2, MGA, MICAL1, MICAL3, MICALL2, MICOS10-NBL1, MKX, MLPH, MLXIP, MLXIPL, MOGAT3, MOXD1,
MPDZ, MPHOSPH6, MPP7, MPPED2, MRC2, MRPL11, MRPL43, MSI2, MSRB3, MTMR11, MTOR, MXRA8, MYBL2, MYEOV, MYL4, MYLK2, MYO9A, MYO9B, MYOC, MYOG, MYPN, MZT1, N4BP2L2, NAP1L2, NASP,
NBEAL1, NCOA1, NCOA6, NCOR2, NDNF, NDRG3, NEDD4, NFATC4, NFE2L3, NFIB, NFIC, NHEJ1, NIPBL, NIPSNAP2, NKX3-2, NLGN1, NMBR, NME1-NME2, NMT1, NMU, NOL3, NOSIP, NOSTRIN, NPR3, NR0B1,
NR4A1, NR5A2, NRDC, NRG1, NRK, NSD1, NSF, NSRP1, NT5C2, NT5DC2, NTAN1, NTMT1, NUCKS1, NUCLEOLIN, NUMB, NUTM2F, OGFRL1, OGT, OR14J1, OR2B2, OR2K2, OSBPL7, OSR1, OTUD1, OTUD4,
OTUD7B, OVCH1-AS1, P2RY10, P4HA2, PAH, PAPPA, PAPPA2, PARD3, PARP12, PAX9, PBRM1, PBX4, PCBP1, PCDH18, PCGF5, PCOLCE2, PCSK1, PCSK1N, PCSK5, PDCL2, PDE11A, PDE3A, PDE3B, PDE4DIP, PDLIM4,
PEX2, PHC3, PHF20, PHF21A, PHGDH, PHKA1, PHTF2, PICALM, PIEZO1, PIK3R1, PIK3R3, PIP4K2A, PIP4K2B, PITPNB, PITX1, PKD1, PKN2, PLAC1, PLAG1, PLAGL1, PLCD1, PLCD3, PLEC, PLEKHA1, PLEKHG5,
PLOD2, PLPP1, PLPP3, PLXNC1, PMAIP1, PMFBP1, PML, PNPLA1, POC5, POLD3, POLR1F, POLR2F, POM121L2, POU2F2, POU3F2, POU3F4, PPARA, PPARD, PPL, PPM1A, PPM1B, PPP1R16B, PPP1R3B, PPP1R3C, PPP2R5A,
PPP3R1, PRDM5, PREX1, PRKAR2A, PRKCA, PRKG1, PRKG2, PROM2, PROSER2, PRR12, PRRX1, PRTFDC1, PSMD2, PSMD4, PTCH1, PTEN, PTH1R, PTP4A2, PTPN1, PTPN13, PTPN14, PTPN9, PTPRF, PVRIG, PXDN,
PYGB, QKI, QSOX2, RAB28, RAB34, RAB40A, RAB40AL, RAD51B, RAD54L2, RAPGEF2, RASIP1, RBL2, RBM41, RBM6, RBPMS, RDH14, REEP5, RERE, RERG, REST, RETREG3, RFT1, RGS3, RIBC2, RIC8B,
RILPL2, RNF144B, RNF32-DT, ROCK1, ROR2, RORA, RPL5, RRAS2, RREB1, RSPO3, RSRC1, RTL5, RYBP, SAFB2, SAMD4A, SAMHD1, SATB2, SAV1, SBNO2, SCAND1, SCAND3, SCGN, SCIN, SCMH1, SCN4A,
SDHA, SELENOP, SEMA4C, SEMA7A, SENP6, SERGEF, SERPINA1, SERPINF1, SERPINH1, SFMBT1, SFRP1, SFRP4, SGCA, SH2D5, SH3BGRL, SH3BGRL2, SHROOM2, SHROOM4, SIM2, SIN3A, SIX1, SKAP1, SLC10A6, SLC13A4, SLC16A2,
SLC16A9, SLC1A7, SLC22A3, SLC22A5, SLC25A44, SLC25A5, SLC26A7, SLC2A6, SLC35B4, SLC35D2, SLC38A2, SLC38A9, SLC39A10, SLC39A8, SLC40A1, SLC45A1, SLC4A7, SLC5A12, SLC6A7, SLC71A3P, SLC9A4, SLCO1B7, SLF2, SLIT2, SLIT3,
SMAD6, SMAP2, SMARCA5, SMCHD1, SMG6, SMIM20, SMOC1, SMOC2, SMPD3, SNAI1, SNAP47, SNRPC, SNU13, SOAT2, SOCS2, SOCS5, SOX11, SOX5, SP3, SPAG17, SPATA31D1, SPATS2L, SPC24, SPG7, SPIN1,
SPPL2C, SPRED1, SPRED2, SPRY1, SPRY2, SPTY2D1, SRP14, SRPK2, SRPX, SSC5D, SSTR2, ST3GAL1, ST3GAL2, STARD13, STARD3NL, STAT6, STAU1, STC1, STEEP1, STOM, STOX1, STXBP4, SUCLG2, SUFU, SULF2,
SUPT3H, SUSD5, SYMPK, SYT17, SYT4, TACC3, TASOR, TBC1D12, TBC1D21, TBC1D8, TBKBP1, TBX18, TBX22, TBX3, TBX4, TBXT, TC2N, TCEAL6, TCF4, TCF7L2, TCIM, TCTA, TEAD1, TEKT4, TENM3,
TENT5A, TES, TET1, TET2, TEX13A, TFAP4, TGFB2, TGFB3, THBS2, TIPARP, TLE1, TLK1, TMC3, TMCC1, TMED7, TMEM204, TMEM248, TMUB2, TNFRSF11A, TNFRSF11B, TNFRSF9, TNKS2, TNP1, TNRC18, TNRC6A,
TOM1L1, TOX, TRIB1, TRIM13, TRIM39, TRIM71, TRPS1, TSEN15, TSPAN6, TSPAN9, TSPYL6, TTC27, TTC28, TTC32, TTLL5, TTN, TULP4, TUT7, TWIST2, U2AF1, U2SURP, UBE2D2, UBE2E2, UBE2K, UBE2L3,
UBE3D, UBE4B, UQCC2, USP3, USP34, USP37, USP4, USP7, UST, UTP4, UTP6, VGLL2, VPS13B, VPS13D, VRTN, VWC2, WAPL, WASHC3, WDR26, WDR70, WNT1, WNT4, WNT5A, WNT7A, WNT8B,
WSCD2, WWC2, WWOX, WWP2, XDH, XPO4, XPO7, XRN1, XRN2, YY1AP1, ZBTB12, ZBTB24, ZBTB26, ZBTB38, ZBTB4, ZBTB7C, ZBTB8B, ZCCHC24, ZDHHC15, ZFAT, ZFHX3, ZFP1, ZHX2, ZIC3, ZIC4,
ZMYM6, ZNF165, ZNF169, ZNF184, ZNF322, ZNF366, ZNF367, ZNF420, ZNF423, ZNF438, ZNF462, ZNF469, ZNF516, ZNF521, ZNF568, ZNF608, ZNF628, ZNF638, ZNF641, ZNF678, ZNF680, ZNF789, ZNF844, ZNF98, ZNRF3,
ZRANB1, ZSCAN2, ZSCAN23

Gene set: Sitting height 20015 raw
